Organism: Homo sapiens
Source: Harmonizome dataset TargetScan Predicted Conserved microRNA Targets
Set type: microRNA
Association: target gene-microRNA associations predicted using conserved miRNA seed sequences
Measurement: association by computational motif search

Genes (1040):
CHST1, SH3KBP1, GPC3, NTN4, CHST10, LRRC7, PROK2, RIOX1, TUT4, NIPBL, HOOK3, KLHL8, ZHX1, RAPGEF4, REV1, GLE1, SDC2, CYRIB, TMEM198, UNC13C, GAN, ANKRD27, ADK, ZCCHC3, ACTRT3,
DEPDC1, PRKCE, PRRT3, ITPR1, HTRA4, MYO5B, GJC1, DENND2C, RGS2, CHIC1, DOCK1, ODF2, ADGRA2, AGO4, AK3, PLOD2, MYRIP, SLC38A4, SLC10A3, MTHFD2L, SPEN, PTGER3, GRIA1, CASP2, DIXDC1,
FOXQ1, NEXMIF, DEPTOR, ADGRB3, PSME4, TMEM170B, LINC02874, DLEU7, ERG, CRISPLD1, AHR, KLHL7, NEK7, ZHX2, FOXO1, SLC22A5, CAMK2N1, SGMS2, DDAH1, HBEGF, DNAAF9, RNF139, ZFAND5, ZFP36L1, FAM216A,
CACNB4, KPNB1, C5orf63, GRHL2, STK17A, SOX6, CCNG1, TBL1X, ARHGAP6, MTSS1, MAGI1, SLC25A1, YIPF4, GCNT1, SLC18A3, EOMES, FOXF2, SPAST, GNE, TMEM169, LRRC4, CREB3L2, TRIM56, C5orf22, OGDH,
STMND1, RALB, NSG1, SPIN1, MAP3K3, MAP2K3, BRPF3, RAB23, RHPN2, SLC39A1, SLC16A9, DTL, FARP1, MORF4L1, SLC61A1, SLC1A1, CPEB1, TRIM9, B4GALNT1, BRWD1, MIEF2, MTOR, EIF4EBP2, GRM7, FN1,
LRCH2, TSGA10, PLPPR4, RALGPS1, CMTM7, PTP4A1, MORF4L2, FOXK2, SLC35A1, GPHN, ASPNAT, LDB3, ABAT, NLGN2, LRRC3, TAC1, SHOX2, RUFY1, GALNT2, NEUROD4, ERLIN1, CTDP1, MSN, SLC16A7, CD164,
CD1D, SLC6A9, PLPPR2, CBLN3, RER1, GRID1, MMAB, KIAA0513, JMJD6, ABCD1, CELSR1, ABCA2, RPS6KA6, SLC25A42, TCF7L2, WDR82, SOX5, ZDHHC17, SIN3B, PLCB4, RNF183, ST6GALNAC3, ADCY6, RAB27A, PLPBP,
MRAS, GAP43, MYO16, RASSF8, CPSF7, E2F5, NIPA1, ZIC3, SLC12A5, COL13A1, SH3BP5, SEZ6L, DLGAP2, TRIM7, AVIL, KRAS, HBP1, LMTK3, PRKAR1A, EVI5L, PDE8B, CNN3, ATXN1, ALK, ANKIB1,
FBXW11, MAGI3, PHIP, CHMP4A, EPHA3, TMBIM6, EBF3, GRK3, MCMBP, ATG16L1, STC2, DLAT, PPP4R3A, LAMC1, BICD2, SLF2, SEPTIN11, VSIG10, CDC42BPG, GPM6A, ZNF449, ANKRD52, UBE2G1, FAM81A, NPTX2,
TACC1, TMEM248, PLAGL1, JAZF1, ATP2B4, RAB34, HSPA2, VAT1L, SYT9, DDHD1, EPB41L4B, AP4E1, TMX1, LRIG1, ARID5B, MAP2K1, TPM1, LIPG, MTMR12, PCDH11Y, USP45, CNNM3, OXSR1, EPB41L3, USF3,
HDAC7, ARHGAP24, CACNA2D2, JMJD1C, SLC25A25, TRIB3, PGGT1B, IRS1, COA4, TBX15, CELF2, SLC26A9, ZNF322, POU2F3, KIF5B, ZIC2, CEP170B, PHACTR4, DDIT3, MAB21L2, EDNRA, ECE2, KAT7, VANGL2, FYN,
NHLRC3, OR51E2, PHF20L1, PDK1, TMEM163, EZR, TBX1, BRWD3, GPATCH2L, GPRC5B, BSDC1, ABCA1, GNG12, B3GALT2, VAMP3, GPR22, MBLAC2, UCK2, STMN2, ERO1A, TRABD2B, NAV3, AJAP1, CTNND1, ZFC3H1,
BCR, CDK18, DSG2, PAK1, NHLH2, ZEB1, TSKU, GNA13, FBXO32, PIK3C2A, MAP4K4, MED1, STK35, USP13, BRINP2, PPP3R1, ZNF280B, IRF6, SLC9A2, SOCS7, ITPR2, GPM6B, DOK4, RBM20, CSRNP1,
OGT, SMAD7, FRS2, PMEPA1, FRMPD4, KDM5A, KTN1, CABLES1, RNF152, FAT3, TMEM178B, IGSF11, SNX16, NOVA1, LGI1, OTUD6B, PPP1R9B, SSC4D, TAF15, XKR4, SEC14L2, LDLRAD4, FOXO4, FAF2, PAIP1,
VLDLR, TRIM46, PRTG, GDNF, ZBTB41, RUNDC3B, NANOS1, SLC16A13, VAT1, RAB35, SEC62, BCL2L12, WHR1, STN1, CPNE3, YES1, CENPP, STARD7, MVB12B, GGA2, ADRA2C, RAB6B, TAF4B, AP2B1, NUS1,
CBX6, PCMT1, CBFA2T3, BLTP3A, PRIMA1, MPP1, BCAT2, SLC44A5, TNS3, SIK1, NCALD, SLC33A1, BMPR1B, ST7, DGCR2, ETF1, C8orf44-SGK3, ERC2, CEP97, INA, SGK3, ARSJ, BHLHE22, MAL2, SCYL3,
SLC35A2, KHDC4, CEP85L, SCML4, PURA, CTDSPL, IQSEC1, GRM5, NPTX1, TBC1D4, HAS2, NRN1, RHOBTB1, FAM171A1, TLCD3A, CTSB, INPP5A, PLCG1, ARHGEF7, DHCR24, RABIF, EVI5, ATPAF1, SLC46A1, CCDC88A,
ELL, TMEM145, CREBRF, USP5, MINDY3, SCN9A, DAZAP2, TSHZ2, PLEKHM1, TNFAIP8, RITA1, MED14, COBL, MBNL1, SPSB1, SLC12A2, CLOCK, AFF4, USP6NL, YWHAG, NOX4, PDGFRA, EIF3J, SLC35E4, RFTN1,
WIPI2, RYR3, MBNL2, MAK, GRB2, PPM1F, CAMKK2, FOXN3, PCNX1, FXR1, FAM8A1, TTBK2, KCNK10, PAIP2, RAVER2, MRM2, INTS6, MAPRE1, SORT1, CC2D2B, CEP83, HES1, ZFHX4, DEXI, MFHAS1,
FYCO1, ARFGEF3, LCP1, BORCS7, SLC25A16, GPC1, DOCK9, PSKH1, TMEM50B, ELAPOR1, RARG, SBDS, APBA2, CCNY, PPP1R12C, TP53INP1, INIP, RET, MARCHF3, RNF169, SLC26A4, GPR6, OVOL1, CCDC88C, THBS2,
NR1D2, ATP7A, BCL2, MAGEL2, MAP3K20, ARHGAP29, OSBPL10, CNOT6L, FST, SINHCAF, PHYHIPL, PID1, ELAVL1, SLC1A2, CADM1, CHMP2B, FOXP2, DUSP22, DENR, GPRASP2, CTTN, TSC22D3, SEMA5A, FREM1, ARHGEF3,
RELL1, ARMCX5-GPRASP2, RCAN3, ARPP19, NPAS3, CELSR2, OSBPL2, PPIL1, MICAL3, PRRG3, ANXA11, COG3, PGRMC2, CDC42BPB, SLC2A8, RNF208, RICTOR, TM9SF4, AP1S3, GNAQ, FABP2, AIFM3, EDEM1, SAP30L, SLC35G1,
SHC1, MYB, LMTK1, BPNT2, RAB40B, RECK, EIF2S1, FEM1C, RETREG1, STX5, MFAP3, SEPTIN9, TAOK1, DMXL1, BCL11A, ADGRL2, CRKL, ZCCHC14, CBX5, LIMS1, SLC7A8, RDH10, VCL, GCC1, PCDH8,
ELMO2, LNX2, CELF1, EFNA5, NYAP2, SHC4, FCMR, SPRY3, KIAA1217, TMEM150C, RAB8B, CORO1C, ZDHHC18, GNAI3, SH3PXD2B, ARHGAP17, MLX, FBXO41, RIMS4, KPNA3, SP3, MTURN, SELENOI, DOCK4, PPP3CA,
JPT2, ADGRL1, SCN1A, TAPT1, KLF3, SYNE2, ASH1L, PPP1R12A, BICRAL, SLC30A7, NDST1, MTF1, ELAPOR2, CSRNP3, CREG2, PLET1, ESYT1, PTPN9, CLPTM1L, FLT1, TENM4, CAPNS1, CACNA1G, CDK5R2, PTPRN2,
DPY19L3, FAM13A, KLHL2, IGDCC3, FOXO3, SLC44A2, SCN2A, VGLL3, TTYH3, ME2, PEDS1, LHX1, EFNB2, CCNG2, CALCR, MTCH2, UBE2D4, SPATS2L, PIK3R1, KCNH5, CTDSP1, FAM110B, CREB1, PBX2, TCF7L1,
MITF, TP73, RAD23B, ARID4A, PPP1R13L, RAPGEF5, NSD2, UBE2L3, KCNJ14, PFN1, SNX17, TMED10, FGF9, SPTSSB, RAC1, ZDHHC5, CELF6, EPAS1, GJA3, LOXL4, KCNJ2, RHOQ, VSIR, PC, ZNRF1,
TTBK1, PAQR8, SLITRK4, XIAP, GRM1, SLC39A10, SMCR8, EFNA1, TMEM245, NUP50, NDRG1, CCDC92, TMEM115, CCND3, TRIM39, NACC1, ZNF704, TCF19, ADAMTS18, MAP3K2, FLOT1, LARP1, CROT, FGD4, PTPRE,
ST3GAL2, LRP6, CHMP1A, CEBPA, SLC24A4, SETD7, TBC1D22B, QKI, CD96, FAM43A, FAM78A, L1CAM, C1GALT1, BTBD3, EGR3, PHAF1, PPP2R3A, RNF41, ATP8A1, ARF4, TRIM37, AHCYL1, ZC3H6, SNAP23, REPS2,
ZNF71, FOXRED2, MGST2, MYO19, FMR1, SOS1, SCN3A, SAR1B, ARL4C, CEP41, SIRAL2, PPP1R11, RWDD4, GJA5, LSM14A, CNNM2, SLAIN2, FAM222B, CCNJ, NSG2, RAB2A, CACNA1B, ATG9A, SLC12A6, CPEB4,
RASA1, SLC35C1, ACADSB, EEA1, TCF4, MYO1C, CDKN1C, PCGF5, SLCO3A1, KLF13, RDX, TOX3, RAB3GAP2, BCL2L13, BASP1, MECOM, UBFD1, MACIR, NUAK1, IGF1R, TSPAN9, PYGO2, F13A1, STAG1, ATXN3,
SRSF6, NAMPT, TOX, ASTN1, COXFA4L2, FRMD4A, TSPAN4, USP15, KCNN3, CACNA1C, CAPN5, MRTFB, ARCN1, NAA50, ATOH8, MTDH, ARHGDIA, HSBP1, ZNF831, RIMKLA, REEP1, NUDT21, MYO1D, PGAP1, PHLDB1,
MOSPD2, TTC14, AMOTL2, FAM53C, KIF19, FMNL3, S100PBP, S1PR2, PCMTD1, TNRC6A, KIF26A, RPRD1B, RCC2, FAM117B, UBR1, PFKFB3, CPSF6, BACH2, TIAM1, ACVR1, APPL1, GXYLT1, RPH3A, TFRC, LRP10,
TNPO1, ZC3H12C, TLL1, CERS2, ATAT1, IPO9, SH3BGRL3, CFL1, MIER2, HCN4, HSPA13, RABGAP1, CTDSP2, PKN2, PLEKHA8, ISL1, TBC1D22A, EIF5, RSU1, GCNT4, CDC37, SPIRE1, EGLN1, CACNB1, ELMO1,
PRR3, METTL8, IGSF3, SC5D, CAMTA1, NUMB, TP53INP2, PHF13, NECTIN1, MAPK1IP1L, PHF21B, SCNN1G, ATP9A, MLLT1, CDC42BPA, CHMP1B, SERINC5, ST6GAL1, HTR2C, SEZ6L2, LCOR, CDV3, MOB1B, SLC6A6, ELAVL2,
MAF, TOX2, ABI2, LHX3, SNX30, COL5A1, KCTD2, KCTD7, PRC1, MFAP3L, PDE7B, N4BP1, KDELR1, NAGPA, CUL5, GIPC1, LMOD1, XRRA1, POLR3G, ARHGEF12, EML6, C2orf69, ZYG11B, AEBP2, AGO1,
DCLRE1B, SLC43A2, GTPBP1, CACNB2, TPD52, TAB3, BNC2, RAP1GAP2, PRDM16, ST3GAL3, ACER2, CBX2, ACVR2B, ALG9, SLC39A9, KCTD16, EBF1, ELL2, GID4, MEF2D, AREL1, GPR85, SH3BP4, RLIM, CLIC5,
FBXO33, NR4A3, SLC39A13, ZNF697, SIK2, CUL4A, ZER1, DCX, LMTK2, LHX6, ADAT2, ARRDC3, PAX6, PITPNM3, ESRRG, RAB11FIP5, ADCY2, ZNF532, CLASP2, TTPAL, STK17B, MCTP2, DENND5B, FYTTD1, CADM2,
DYRK2, NF1, ACVR1B, CCND1, ATG7, KLHL18, ONECUT2, FZD3, EDEM3, SEMA6A, STAM2, PRRG1, WIPF1, ZNF609, ADAM19, SLC7A6, NLGN4Y, MCTS1, CABP1, ZHX3, PAPPA, DENND6A, VPS26B, SP7, FUT9,
SSH1, CLCN5, ZNF24, TSPAN14, AP3M1, NAP1L1, TMEM86A, IGF2BP1, ERBB4, CCND2, MYADM, MED12L, PCLO, SLC22A23, LPP, CYLD, LDLRAP1, ZBTB43, RIMOC1, HIF1AN, UNKL, NLGN4X, SLC31A1, KIAA1210, CERS6,
PAQR5, SSH2, LUZP1, UBE2K, RTL6, SLC7A14, TFDP2, ZNF398, TRIM66, CXADR, PREPL, TNS1, C1orf198, PTGR3, ZBTB40, DNAL1, JADE2, ILRUN, TRAM2, SFXN5, RERE, ANTXR2, HYCC2, SHISA9, KDM7A,
NT5DC3, SAMD12, POU2F1, KLHDC10, CSNK1D, WASF2, MTMR3, PODXL, PDE4D, TEAD1, RAP2B, RALGPS2, NUFIP2, GFRA1, FAM167A

Set: hsa-miR-1271
microRNA 1271. microRNAs (miRNAs) are short (20-24 nt) non-coding RNAs that are involved in post-transcriptional regulation of gene expression in multicellular organisms by affecting both the stability and translation of mRNAs. miRNAs are transcribed by RNA polymerase II as part of capped and polyadenylated primary transcripts (pri-miRNAs) that can be either protein-coding or non-coding. The primary transcript is cleaved by the Drosha ribonuclease III enzyme to produce an approximately 70-nt stem-loop precursor miRNA (pre-miRNA), which is further cleaved by the cytoplasmic Dicer ribonuclease to generate the mature miRNA and antisense miRNA star (miRNA*) products. The mature miRNA is incorporated into a RNA-induced silencing complex (RISC), which recognizes target mRNAs through imperfect base pairing with the miRNA and most commonly results in translational inhibition or destabilization of the target mRNA. The RefSeq represents the predicted microRNA stem-loop. [provided by RefSeq, Sep 2009] (NCBI Entrez Gene Database, 100302203)
Link: http://www.targetscan.org/cgi-bin/targetscan/vert_70/targetscan.cgi?mirg=hsa-miR-1271
